Organism: Homo sapiens
Source: Harmonizome dataset Reactome Pathways 2024
Set type: pathway
Association: protein-pathway associations from curated pathways
Measurement: association by literature curation

Genes (8):
CCND1, CTNNB1, LEF1, MYC, RUNX3, TCF7, TCF7L1, TCF7L2

Gene set: RUNX3 regulates WNT signaling
Link: https://reactome.org/PathwayBrowser/#/R-HSA-8951430
